Set: werner
Species: Homo sapiens
Database: Harmonizome dataset GeneRIF Biological Term Annotations
Set type: biological term
Association: gene-biological term associations from literature-supported statements describing functions of genes
Measurement: association by literature curation

Genes (22):
SLC20A1, RECQL5, MAPK14, BLM, UBC, SHH, XRCC5, LMNA, POLK, DHX9, PARP1, ADIPOQ, MYC, PRPF19, NHEJ1, H2AX, XRCC6, WRNIP1, POLB, TERF2, NBN, WRN
